# proline:sodium symporter activity

Organism: Sus scrofa
Source: Gene Ontology annotations
Aspect: molecular function
Evidence codes: IBA biological aspect of ancestor; IEA electronic annotation

Enables the transfer of a solute or solutes from one side of a membrane to the other according to the reaction: proline(out) + Na+(out) = proline(in) + Na+(in).

Genes annotated directly (3):
- SLC6A7 (solute carrier family 6 member 7): enables, IBA; IEA
- SLC6A20 (solute carrier family 6 member 20): enables, IBA; IEA
- SLC6A15 (solute carrier family 6 member 15): enables, IBA; IEA

Identifier: GO:0005298
Synonyms: sodium/proline symporter activity
Parent terms: is a amino acid:sodium symporter activity; is a organic acid:sodium symporter activity; is a carboxylic acid transmembrane transporter activity
